# GOCC_CATALYTIC_STEP_1_SPLICEOSOME

Organism: Homo sapiens
Source: MSigDB 2026.2.Hs, GO cellular component

catalytic step 1 spliceosome

Members (68):
- AQR (aquarius intron-binding spliceosomal factor)
- BCAS2 (BCAS2 pre-mRNA processing factor)
- BUD13 (BUD13 spliceosome associated protein)
- BUD31 (BUD31 spliceosome associated protein)
- CACTIN (cactin, spliceosome C complex subunit)
- CASC3 (CASC3 exon junction complex subunit)
- CCDC12 (coiled-coil domain containing 12)
- CDC40 (cell division cycle 40)
- CDC5L (cell division cycle 5 like)
- CIRSR (corepressor of RBPJ and splicing regulator)
- CRNKL1 (crooked neck pre-mRNA splicing factor 1)
- CWC15 (CWC15 spliceosome associated protein)
- CWC22 (CWC22 spliceosome associated protein)
- CWC25 (CWC25 spliceosome associated protein)
- DHX16 (DEAH-box helicase 16)
- DHX38 (DEAH-box helicase 38)
- DHX8 (DEAH-box helicase 8)
- EFTUD2 (elongation factor Tu GTP binding domain containing 2)
- EIF4A3 (eukaryotic translation initiation factor 4A3)
- FAM32A (family with sequence similarity 32 member A)
- FRG1 (FSHD region gene 1)
- ISY1 (ISY1 spliceosome associated protein)
- KIN (Kin17 DNA and RNA binding protein)
- MAGOH (mago homolog, exon junction complex subunit)
- MAGOHB (mago homolog B, exon junction complex subunit)
- PHF5A (PHD finger protein 5A)
- PLRG1 (pleiotropic regulator 1)
- PPIE (peptidylprolyl isomerase E)
- PPIL1 (peptidylprolyl isomerase like 1)
- PPIL2 (peptidylprolyl isomerase like 2)
- PPIL4 (peptidylprolyl isomerase like 4)
- PPWD1 (peptidylprolyl isomerase domain and WD repeat containing 1)
- PRKRIP1 (PRKR interacting protein 1)
- PRPF19 (pre-mRNA processing factor 19)
- PRPF8 (pre-mRNA processing factor 8)
- PSME3IP1 (proteasome activator subunit 3 interacting protein 1)
- RBM22 (RNA binding motif protein 22)
- RBM8A (RNA binding motif protein 8A)
- RBMX2 (RNA binding motif protein X-linked 2)
- SF3A1 (splicing factor 3a subunit 1)
- SF3A2 (splicing factor 3a subunit 2)
- SF3A3 (splicing factor 3a subunit 3)
- SF3B1 (splicing factor 3b subunit 1)
- SF3B2 (splicing factor 3b subunit 2)
- SF3B3 (splicing factor 3b subunit 3)
- SF3B4 (splicing factor 3b subunit 4)
- SF3B5 (splicing factor 3b subunit 5)
- SF3B6 (splicing factor 3b subunit 6)
- SLU7 (spliceosome associated SLU7)
- SNIP1 (Smad nuclear interacting protein 1)
- SNRNP200 (small nuclear ribonucleoprotein U5 subunit 200)
- SNRNP40 (small nuclear ribonucleoprotein U5 subunit 40)
- SNRPA1 (small nuclear ribonucleoprotein polypeptide A')
- SNRPB (small nuclear ribonucleoprotein polypeptides B and B1)
- SNRPB2 (small nuclear ribonucleoprotein polypeptide B2)
- SNRPD1 (small nuclear ribonucleoprotein D1 polypeptide)
- SNRPD2 (small nuclear ribonucleoprotein D2 polypeptide)
- SNRPD3 (small nuclear ribonucleoprotein D3 polypeptide)
- SNRPE (small nuclear ribonucleoprotein polypeptide E)
- SNRPF (small nuclear ribonucleoprotein polypeptide F)
- SNRPG (small nuclear ribonucleoprotein polypeptide G)
- SNW1 (SNW domain containing 1)
- SRRM1 (serine and arginine repetitive matrix 1)
- SRRM2 (serine/arginine repetitive matrix 2)
- SYF2 (SYF2 pre-mRNA splicing factor)
- WDR70 (WD repeat domain 70)
- XAB2 (XPA binding protein 2)
- YJU2 (YJU2 splicing factor homolog)

Exact source: GO:0071012
